# gamma-tubulin ring complex

Organism: Candida dubliniensis CD36
Source: Gene Ontology annotations
Aspect: cellular component
Evidence codes: IEA electronic annotation

A complex of gamma tubulin and associated proteins thought to be formed by multimerization of gamma-tubulin small complexes. An example of this structure is found in Schizosaccharomyces pombe.

Genes annotated directly: part of, IEA (4):
CD36_32280, MYO1, SPC98, TUB4

Identifier: GO:0000931
Synonyms: gamma-TuRC
Parent terms: is a gamma-tubulin complex
